Organism: Homo sapiens
Source: ChEA3 tissue library, urinary
Content: genes co-expressed with the factor in samples of this tissue

Co-expressed genes (300):
MLLT1, BTBD2, PCGF2, RAB11B, ERF, ATN1, MED25, FIZ1, INPPL1, CRTC1, MED16, RFX1, ZNF579, PTMS, ZNF358, CTXN1, XAB2, TBKBP1, FZR1, REXO1, BRPF3, MAP2K7, SOX12, ARHGAP39, ZNF580,
PRKCSH, H1-10, TMEM259, DCAF15, RING1, GSK3A, ZNF865, CSNK1G2, BICRA, SSBP4, INTS15, ZNF362, HMG20B, CPSF1, FGD1, SF3A2, PIAS4, PTPN23, PTOV1, CIZ1, USF2, GDI1, SF1, SART1, RARA,
GNA11, TTYH3, MIDN, PRR36, SCARF2, LMF2, OTUD5, RANBP3, PIK3R2, ZNF467, CLASRP, PRKACA, PPP1R12C, RXRB, BAG6, LRCH4, SMARCA4, ATP13A1, ZC3H3, SEMA6C, PIP5K1C, INAFM1, LRRC4B, SPPL2B, SSBP3,
PCED1A, PCIF1, MEX3D, IRF2BP1, KLC2, MAST2, FBRSL1, AGPAT1, TESK1, PTBP1, CAMSAP3, NECTIN2, HSF1, NLGN2, CNOT3, SIX5, EHMT2, DVL3, SP2, UNK, MBD6, PPDPF, JUND, FGFRL1, RFNG,
EVI5L, NAB2, FZD2, TYK2, TAF6L, USP20, MTA1, UBALD1, SLC22A17, SRF, ADGRL1, TCF3, GNB2, BRAT1, SYVN1, MAP2K2, RELA, MEN1, ARAF, TCEA2, CIC, DXO, TAF6, TMEM94, SAMD11,
TJAP1, RALY, SMO, ATXN2L, CRTC2, STRN4, CCDC102A, DMPK, WIZ, ZER1, GTPBP6, ZMIZ2, FBRS, AP2A1, ZDHHC8, UCKL1, INTS1, RNF208, RNF44, MAPK7, TRIR, ULK1, SPSB3, CEP131, MEPCE,
ZNF653, GPR137, XRCC1, AC009336.19, ZNF76, RHOT2, SRRT, FAM171A2, HOXC4, MEF2B, AKT1S1, WDTC1, SAMD1, EBF4, PALM, PKDCC, GDNF, SEMA3B, GLI1, PEX14, SELENOO, ATG4D, PACS2, CDK11B, SIN3B,
CCDC61, ABHD8, NPRL3, PCSK4, AP3D1, SMARCD3, SLC2A4RG, RAVER1, YJU2B, RTL5, SH2B1, SNRNP70, CNTROB, KAT5, PRKAR1B, NCKAP5L, CTB-50L17.10, TSC2, PIANP, RCE1, ADAMTS10, CLPTM1, PPIL2, RPL28, PHRF1,
ATAT1, HOXD4, ARHGAP33, MOSPD3, ZBTB22, MLF2, HOXC10, WASHC1, CLSTN1, DOT1L, WASH7P, DMWD, RNF31, DYRK1B, SDR39U1, CC2D1A, H2AX, UPF1, SCNN1D, SGTA, FOXC2, SLC26A10P, ZNF444, ELFN1, NR2F1,
MAF1, RUSF1, TEAD3, ABHD17A, SPINDOC, ZNF384, MYPOP, ZNF777, PTDSS2, GNL1, ZNF837, TRIM28, CLSTN3, PNPLA2, RBM10, DVL2, PLEKHG2, ST6GALNAC4P1, CACTIN, MVB12A, TNPO2, PRR14, ZNF517, RTL8C, SMARCB1,
HIC1, ENKD1, ZFPM1, CASKIN2, ZNF784, GLI4, EVA1B, TAF1C, UBXN6, HNRNPA0, NR2F6, GNAS, BRSK1, ZBTB17, ANO8, BORCS8-MEF2B, AGER, CNNM3, PIGQ, MDK, ZC3H18, GIT1, SHARPIN, MAMSTR, CALM3,
AKAP17A, NXF1, SLC25A6, SYNGAP1, B4GALNT4, ZNF787, QTRT1, ZNF513, POLDIP3, STX5, OTUB1, SYMPK, DYNC2I2, HOXD11, CCDC92, BRD4, NRXN2, MGRN1, TMEM201, NOP53, MED24, USP42, PPP1R16A, FBN3, RAB40C

Transcription factor: FOXP4 (forkhead box P4)
